# ETV5 (ETS variant transcription factor 5)

Organism: Homo sapiens
Source: ChEA3 tissue library, innate immunity
Content: genes co-expressed with the factor in samples of this tissue

Co-expressed genes (300):
RAB3IL1, MYO7A, MAFB, CD93, ADAP2, VSIG4, NRP1, ADORA3, SLC38A7, KCTD12, MERTK, STAB1, MKNK1, RAB5C, DAB2, GAS7, CAPZB, CRYBB1, TPD52L2, DNAJC5, ITGB5, CD163, TSHZ3, HNMT, DCPH1,
LRRC4, TMIGD3, CYFIP1, ENG, PHC2, SLC9A9, LACC1, MMD, TNFRSF1A, NT5DC2, CCL2, MRO, CLTA, KIFC3, SIGLEC16, TMEM26, HS3ST1, FCGRT, TPST2, SGPL1, TGFBI, CTSB, ME2, ZNF703, AP1B1,
SLC36A1, PRKACA, TATDN2, MFSD1, GPR34, PLPP4, CMKLR1, GPX1, FZD9, TRPM2, PGA5, P2RY6, SLCO2B1, CAB39, PSMC4, SNX24, PLOD1, PLTP, PLOD3, FUCA2, RCN3, CD180, SLC46A1, GNPDA1, SLC16A3,
PYGL, CD28, MIOS, GASK1B, VAV1, PLEKHO2, CMTM3, ARHGAP4, C3AR1, GPR65, SPRED1, TUBA1C, AP2A2, FCGR3A, NISCH, LGMN, SH3GL1, EPB41L3, WDR11, C8orf58, CACNA2D4, LYNX1, CLN6, ASPH, GAL3ST4,
TTYH3, TLR2, FCGR1CP, CSF1R, RAP1A, GRAMD4, TFE3, CAMK1, CYRIB, GALC, ZBTB47, IFNGR2, COLGALT1, FCGR1BP, C1QC, ITGA9, ANKH, ADAM9, MMP14, FZD1, FCGR2A, CALR, KDELR2, ARHGDIA, SIGLEC9,
ARL8A, CFL1, PLA2G15, VASP, RB1, RXRA, FAM20C, LGI2, SNX12, RPN2, PTTG1IP, SUMO3, MGAT5, ENTR1, KITLG, GCNT1, SCAMP2, GNAI2, TMEM250, FAM151A, BMP2K, LAPTM5, CTSL, ABLIM3, SLC39A1,
COLEC12, GLMP, CD81, EPHB2, GRB2, AGFG1, CASKIN2, SLC37A4, TNFRSF11A, CENPB, HNRNPAB, NPC2, PGA4, TMEM86A, KREMEN2, AP2S1, SLC30A1, TPBGL, NLN, SLC27A4, P4HB, FRMD4B, PPP1R12C, ACTR1A, RASA1,
TM2D2, METRNL, PACSIN2, SLC4A7, RP11-718L23.1, PARVB, EFHD2, LILRB5, VPS26A, BOP1, NCKAP5L, GIPC1, GALM, TMEM87B, EXOC3, PLXND1, RHOA, LRRC25, CEP170B, GIMAP6, PRKCA, PDIA6, ATP6V0A1, TMEM119, SLC39A13,
PAQR4, ARF4, NCF4, EIF3B, GNA15, ZNF629, HOMER3, POLR3H, CERS2, ARHGEF10L, MYO5A, CDH5, SYT6, RRP36, FUCA1, SEMA6B, RAB1B, RAB35, AP1S2, CD99L2, EMC10, LRP1, RP11-65B7.2, MBD3, FERMT3,
HTRA1, SFXN3, ITM2B, RAC1, TMEM51, SENP3, TSPAN15, OLFML2B, FCGR1A, COL23A1, ATRN, SPP1, PMP22, VAV3, LMNA, PHF23, IFNAR2, TFAP2C, PLD3, CD14, SETD3, PIERCE1, NPL, NKX2-5, EMILIN2,
CALHM2, DPRXP4, RP3-369A17.2, MIER2, H2AX, CTDSP1, NPTN, CISD3, EEPD1, C1QA, LMO2, LGALS1, OLFML3, YKT6, PES1, STARD13, VPS18, NACC1, HEYL, SLC2A8, PNKD, RAB31, TAOK2, EPN1, FCER1G,
ADRB1, MRPL35, CPNE2, AC090505.5, ME1, IRAK1, SLC25A19, ATAD3A, SLC7A8, TNNC1, USB1, TMEM9B, GPR84, IKBIP, CCR1, TOMM40L, TLR1, BAX, GBGT1, MSN, TRPV4, C1orf216, UBAC1, UBE2M, SNX6
